SEC23A (Homo sapiens): relations recorded in curated interaction databases

SEC23A interacts with AAGAB (IntAct) [PMID 28877994]; AAK1 (IntAct) [PMID 28877994]; AASDHPPT (IntAct) [PMID 28877994]; ABLIM1 (IntAct) [PMID 28877994]; ACAA1 (IntAct) [PMID 28877994]; ACAT1 (IntAct) [PMID 28877994]; ACLY (IntAct) [PMID 28877994]; ACTB (HPRD) [PMID 16212417]; ACTC1 (IntAct) [PMID 28877994]; ACTG1 (IntAct) [PMID 28877994]; ACTL8 (IntAct) [PMID 28877994]; ACTN1 (IntAct) [PMID 28877994]; ACTN4 (IntAct/HPRD) [PMID 16212417, 28877994]; ACTR1A (IntAct) [PMID 28877994]; ACTR2 (IntAct) [PMID 28877994]; ACTR3 (IntAct) [PMID 28877994]; ADA (IntAct) [PMID 28877994]; ADD1 (IntAct) [PMID 28877994]; ADD3 (IntAct) [PMID 28877994]; ADRM1 (IntAct) [PMID 28877994]; AGO2 (IntAct) [PMID 28877994]; AGR2 (BioGRID) [PMID 30575818]; AGRN (BioGRID) [PMID 29872149]; AHCY (IntAct) [PMID 28877994]; AHNAK (IntAct) [PMID 28877994].
SEC23A interacts with AHSA1 (IntAct) [PMID 28877994]; AIMP1 (IntAct) [PMID 28877994]; AIMP2 (IntAct) [PMID 28877994]; ALB (HPRD) [PMID 16212417]; ALDOA (IntAct) [PMID 28877994]; ALK (IntAct/BioGRID) [PMID 35384245]; ALPG (IntAct) [PMID 28877994]; ALPI (IntAct) [PMID 28877994]; ANXA2 (IntAct) [PMID 28877994]; ANXA7 (IntAct) [PMID 28877994]; AP1B1 (IntAct) [PMID 28877994]; AP1G1 (IntAct) [PMID 28877994]; AP1M1 (IntAct/BioGRID) [PMID 28877994, 35271311]; AP1M2 (IntAct) [PMID 28877994]; AP2A1 (IntAct) [PMID 28877994]; AP2A2 (IntAct) [PMID 28877994]; AP2B1 (IntAct) [PMID 28877994]; AP2M1 (IntAct) [PMID 28877994]; APC (IntAct) [PMID 16212417]; APC2 (HPRD) [PMID 16212417]; APOBEC3F (IntAct) [PMID 28877994]; APOE (IntAct) [PMID 28877994]; ARFGAP1 (IntAct) [PMID 28877994]; ARHGAP24 (BioGRID) [PMID 36168627]; ARMC1 (BioGRID) [PMID 26344197].
SEC23A interacts with ARPC1A (IntAct) [PMID 28877994]; ARPC1B (IntAct) [PMID 28877994]; ARPC2 (IntAct) [PMID 28877994]; ASH2L (IntAct) [PMID 28877994]; ASXL2 (BioGRID) [PMID 36180891]; ASXL3 (BioGRID) [PMID 36180891]; ATOH1 (BioGRID) [PMID 27542412]; ATP1A1 (IntAct) [PMID 28877994]; ATP1B3 (IntAct) [PMID 28877994]; ATP6AP1 (IntAct) [PMID 28877994]; ATP6V0A1 (IntAct) [PMID 28877994]; ATP6V0D1 (IntAct) [PMID 28877994]; ATP6V1A (IntAct) [PMID 28877994]; ATP6V1C1 (IntAct) [PMID 28877994]; ATXN2L (IntAct) [PMID 28877994]; AURKA (IntAct) [PMID 28877994]; AXL (IntAct/BioGRID) [PMID 35384245]; BAG5 (IntAct) [PMID 28877994]; BAP1 (BioGRID) [PMID 35446349]; BASP1 (IntAct) [PMID 28877994]; BET1 (IntAct/BioGRID) [PMID 29568061]; BIN1 (IntAct) [PMID 28877994]; BIRC3 (BioGRID) [PMID 30948266]; BMP2K (IntAct) [PMID 28877994]; BNIP3 (IntAct/BioGRID) [PMID 32296183].
SEC23A interacts with BOD1L1 (IntAct) [PMID 28877994]; BRCA1 (BioGRID) [PMID 26831064]; BST2 (IntAct) [PMID 28877994]; BUB3 (IntAct) [PMID 28877994]; BZW1 (IntAct) [PMID 28877994]; C10orf88 (IntAct) [PMID 28877994]; C1QBP (IntAct) [PMID 28877994]; C1orf198 (IntAct) [PMID 28877994]; C1orf35 (IntAct) [PMID 28877994]; C3orf62 (IntAct) [PMID 35016035]; CADM1 (IntAct) [PMID 28877994]; CADPS (BioGRID) [PMID 32296183]; CALCOCO1 (IntAct) [PMID 28877994]; CALCOCO2 (IntAct) [PMID 28877994]; CALD1 (IntAct) [PMID 28877994]; CALR (IntAct) [PMID 28877994]; CAND1 (BioGRID) [PMID 22863883]; CANX (IntAct/BioGRID) [PMID 29568061]; CAPRIN1 (IntAct) [PMID 28877994]; CAPZA1 (IntAct/HPRD) [PMID 16212417, 28877994]; CAPZA2 (IntAct/HPRD) [PMID 16212417, 28877994]; CARS1 (BioGRID) [PMID 22863883]; CASK (IntAct) [PMID 28877994]; CCAR2 (IntAct) [PMID 28877994]; CCDC6 (BioGRID) [PMID 35384245].
SEC23A interacts with CCNF (BioGRID) [PMID 36114006]; CCNY (IntAct) [PMID 28877994]; CCT3 (IntAct) [PMID 28877994]; CCT5 (IntAct) [PMID 28877994]; CCT6A (IntAct) [PMID 28877994]; CCT8 (IntAct) [PMID 28877994]; CD274 (BioGRID) [PMID 32941674]; CD2AP (IntAct) [PMID 28877994]; CD55 (IntAct) [PMID 28877994]; CDC5L (IntAct/BioGRID) [PMID 20467437]; CDCA3 (IntAct) [PMID 28877994]; CDH1 (IntAct) [PMID 28877994]; CDK16 (IntAct/HPRD) [PMID 16091426]; CDK18 (IntAct/HPRD) [PMID 16091426]; CDK2 (BioGRID) [PMID 21319273]; CEBPA (IntAct) [PMID 28877994]; CENPJ (IntAct/BioGRID) [PMID 26638075]; CFL1 (IntAct) [PMID 28877994]; CFTR (IntAct/BioGRID) [PMID 26618866, 36012204]; CGN (IntAct) [PMID 28877994]; CHMP4B (IntAct) [PMID 28877994]; CHMP4C (BioGRID) [PMID 31586073]; CHORDC1 (IntAct) [PMID 28877994]; CIAO1 (IntAct) [PMID 28877994]; CIAPIN1 (IntAct) [PMID 28877994].
SEC23A interacts with CKAP4 (IntAct) [PMID 28877994]; CKB (IntAct) [PMID 28877994]; CLDND1 (IntAct) [PMID 28877994]; CLEC17A (IntAct/BioGRID) [PMID 32296183]; CLEC4D (BioGRID) [PMID 34709727]; CLEC4E (BioGRID) [PMID 34709727]; CLINT1 (IntAct) [PMID 28877994]; CLNS1A (IntAct) [PMID 28877994]; CLTA (IntAct/BioGRID) [PMID 28877994, 35271311]; CLTB (IntAct) [PMID 28877994]; CLTC (IntAct/BioGRID) [PMID 26496610, 28877994]; CLU (IntAct) [PMID 28877994]; CMAS (IntAct) [PMID 28877994]; CNN2 (IntAct) [PMID 28877994]; CNN3 (IntAct) [PMID 28877994]; CNP (IntAct) [PMID 28877994]; CNTN4 (IntAct) [PMID 28877994]; COBL (IntAct) [PMID 28877994]; COBLL1 (IntAct) [PMID 28877994]; COG7 (BioGRID) [PMID 35831314]; COPA (BioGRID) [PMID 22939629]; COPG1 (IntAct) [PMID 28877994]; COPS3 (IntAct) [PMID 28877994]; COPS4 (IntAct) [PMID 28877994]; CORO1B (IntAct) [PMID 28877994].
SEC23A interacts with CORO1C (IntAct) [PMID 28877994]; CPNE1 (IntAct) [PMID 28877994]; CPSF3 (IntAct) [PMID 28877994]; CRACD (IntAct) [PMID 28877994]; CRKL (IntAct) [PMID 28877994]; CSNK1A1 (IntAct/BioGRID) [PMID 28877994, 35271311]; CSNK1D (IntAct) [PMID 28877994]; CSNK1G3 (IntAct) [PMID 28877994]; CSNK2A1 (IntAct) [PMID 28877994]; CTNNA1 (IntAct/BioGRID) [PMID 22863883, 28877994]; CTNNB1 (IntAct/HPRD) [PMID 16212417, 28877994]; CTNND1 (IntAct) [PMID 28877994]; CTTN (IntAct) [PMID 28877994]; CUL1 (IntAct/BioGRID) [PMID 21145461]; CUL2 (IntAct/BioGRID) [PMID 21145461]; CUL3 (IntAct/BioGRID) [PMID 21145461, 35563538]; CUL7 (BioGRID) [PMID 24711643]; CXADR (IntAct) [PMID 28877994]; CXXC1 (IntAct) [PMID 28877994]; DAB2 (IntAct) [PMID 28877994]; DBN1 (IntAct) [PMID 28877994]; DCAF4 (BioGRID) [PMID 33961781]; DCAF7 (IntAct) [PMID 28877994]; DCP1A (IntAct) [PMID 28877994]; DCP1B (IntAct) [PMID 28877994].
SEC23A interacts with DCTN1 (BIND/IntAct) [PMID 15580264, 32814053]; DCUN1D1 (BioGRID) [PMID 26344197]; DCUN1D3 (IntAct) [PMID 28877994]; DDOST (BioGRID) [PMID 35271311]; DDR2 (IntAct/BioGRID) [PMID 35384245]; DDX1 (IntAct) [PMID 28877994]; DDX17 (IntAct) [PMID 28877994]; DDX20 (IntAct) [PMID 28877994]; DDX21 (IntAct) [PMID 28877994]; DDX3X (IntAct) [PMID 28877994]; DDX41 (IntAct) [PMID 28877994]; DDX42 (IntAct) [PMID 28877994]; DDX5 (IntAct) [PMID 28877994]; DDX6 (IntAct) [PMID 28877994]; DENND1A (IntAct) [PMID 28877994]; DHCR7 (IntAct) [PMID 28877994]; DHPS (IntAct) [PMID 28877994]; DHX15 (IntAct) [PMID 28877994]; DICER1 (IntAct) [PMID 28877994]; DLD (IntAct/BioGRID) [PMID 29128334]; DLG1 (IntAct) [PMID 28877994]; DLST (IntAct) [PMID 28877994]; DNAJA1 (IntAct) [PMID 28877994]; DNAJA2 (IntAct) [PMID 28877994]; DNAJA3 (IntAct) [PMID 28877994].
SEC23A interacts with DNAJB1 (IntAct) [PMID 28877994]; DNAJB11 (IntAct/BioGRID) [PMID 28877994, 35831314]; DNAJB12 (IntAct) [PMID 28877994]; DNAJB2 (IntAct) [PMID 28877994]; DNM2 (IntAct/BioGRID) [PMID 32296183]; DNMBP (IntAct) [PMID 28877994]; DPP4 (IntAct) [PMID 28877994]; DPYSL3 (BioGRID) [PMID 22863883]; DRG1 (IntAct) [PMID 28877994]; DSG2 (IntAct) [PMID 28877994]; DSP (IntAct) [PMID 28877994]; DTNA (BioGRID) [PMID 22939629]; DTX2 (IntAct/BioGRID) [PMID 32296183]; DUS3L (BioGRID) [PMID 22863883]; DYRK1A (BioGRID) [PMID 30979931]; EBAG9 (BioGRID) [PMID 34079125]; EDC3 (IntAct) [PMID 28877994]; EDC4 (IntAct) [PMID 28877994]; EEF1A1 (IntAct) [PMID 28877994]; EEF1D (IntAct) [PMID 28877994]; EEF1G (IntAct) [PMID 28877994]; EEF2 (IntAct) [PMID 28877994]; EFTUD2 (BioGRID) [PMID 28515276]; EGFR (IntAct/BioGRID) [PMID 35384245]; EHD1 (IntAct) [PMID 28877994].
SEC23A interacts with EIF2S1 (IntAct) [PMID 28877994]; EIF3A (IntAct) [PMID 28877994]; EIF3B (IntAct) [PMID 28877994]; EIF3D (IntAct) [PMID 28877994]; EIF3G (IntAct) [PMID 28877994]; EIF3H (IntAct) [PMID 28877994]; EIF3I (IntAct) [PMID 28877994]; EIF3J (IntAct) [PMID 28877994]; EIF3M (IntAct) [PMID 28877994]; EIF4A1 (IntAct) [PMID 28877994]; EIF4A3 (IntAct/BioGRID) [PMID 28877994, 33961781]; EIF4B (IntAct/BioGRID) [PMID 22863883, 28877994]; EIF4ENIF1 (IntAct) [PMID 28877994]; ELAVL1 (IntAct) [PMID 28877994]; EMC4 (BioGRID) [PMID 27342126]; EMD (IntAct) [PMID 28877994]; EML4 (IntAct) [PMID 28877994]; EMP2 (IntAct) [PMID 28877994]; EPB41L1 (IntAct) [PMID 28877994]; EPB41L2 (IntAct) [PMID 28877994]; EPB41L5 (IntAct) [PMID 28877994]; EPCAM (IntAct) [PMID 28877994]; EPHA4 (IntAct/BioGRID) [PMID 35384245]; EPHA5 (IntAct/BioGRID) [PMID 35384245]; EPHA6 (IntAct/BioGRID) [PMID 35384245].
SEC23A interacts with EPHA7 (IntAct/BioGRID) [PMID 35384245]; EPHA8 (IntAct/BioGRID) [PMID 35384245]; EPHB2 (IntAct/BioGRID) [PMID 35384245]; EPN1 (IntAct) [PMID 28877994]; EPN3 (IntAct) [PMID 28877994]; EPRS1 (IntAct) [PMID 28877994]; EPS15 (IntAct) [PMID 28877994]; EPS15L1 (IntAct) [PMID 28877994]; EPS8L2 (IntAct) [PMID 28877994]; EPSTI1 (IntAct) [PMID 28877994]; ERAL1 (IntAct) [PMID 28877994]; ERGIC3 (IntAct/BioGRID) [PMID 32296183]; ERLIN1 (IntAct/BioGRID) [PMID 28877994, 32296183]; ERLIN2 (IntAct) [PMID 28877994]; ERP44 (IntAct) [PMID 28877994]; EWSR1 (BioGRID) [PMID 24999758]; EXOSC7 (IntAct) [PMID 28877994]; EXOSC8 (IntAct) [PMID 28877994]; EZR (IntAct) [PMID 28877994]; FAF1 (BioGRID) [PMID 22863883]; FAM221A (IntAct) [PMID 28877994]; FARP1 (IntAct) [PMID 28877994]; FASLG (IntAct/BioGRID) [PMID 32296183]; FASN (IntAct) [PMID 28877994]; FATE1 (IntAct/BioGRID) [PMID 32296183].
SEC23A interacts with FBXO22 (IntAct) [PMID 28877994]; FBXO32 (BioGRID) [PMID 33462405]; FCHO2 (IntAct) [PMID 28877994]; FDFT1 (IntAct) [PMID 28877994]; FGFR1 (IntAct/BioGRID) [PMID 35384245]; FGFR4 (IntAct/BioGRID) [PMID 35384245]; FH (IntAct) [PMID 28877994]; FHIP2A (IntAct) [PMID 34882091]; FLII (IntAct) [PMID 28877994]; FLNA (IntAct) [PMID 28877994]; FLOT1 (IntAct) [PMID 28877994]; FLOT2 (IntAct) [PMID 28877994]; FLT4 (IntAct/BioGRID) [PMID 35384245]; FMNL2 (IntAct) [PMID 28877994]; FMR1 (IntAct) [PMID 28877994]; FN1 (BioGRID) [PMID 33961781]; FN3K (IntAct) [PMID 28877994]; FOLR1 (IntAct) [PMID 28877994]; FURIN (BioGRID) [PMID 34709727]; FUS (IntAct) [PMID 28877994]; FXR1 (IntAct) [PMID 28877994]; G3BP1 (IntAct) [PMID 28877994]; G3BP2 (IntAct) [PMID 28877994]; GABARAP (IntAct) [PMID 20562859]; GABARAPL1 (IntAct) [PMID 20562859].
SEC23A interacts with GABARAPL2 (IntAct) [PMID 20562859]; GAK (IntAct) [PMID 28877994]; GALNT1 (IntAct) [PMID 9472029]; GANAB (IntAct) [PMID 28877994]; GAPDH (IntAct) [PMID 28877994]; GARS1 (BioGRID) [PMID 22863883]; GDI2 (IntAct) [PMID 28877994]; GEMIN2 (IntAct) [PMID 28877994]; GEMIN4 (IntAct) [PMID 28877994]; GEMIN5 (IntAct) [PMID 28877994]; GEMIN8 (IntAct) [PMID 28877994]; GFPT1 (BioGRID) [PMID 22863883]; GGH (IntAct) [PMID 28877994]; GIPC1 (IntAct) [PMID 28877994]; GJA1 (IntAct) [PMID 28877994]; GJA8 (IntAct/BioGRID) [PMID 32296183]; GLDC (IntAct) [PMID 28877994]; GLG1 (IntAct) [PMID 28877994]; GLRA2 (IntAct/BioGRID) [PMID 21988832]; GLRX3 (IntAct) [PMID 28877994]; GNA11 (IntAct) [PMID 28877994]; GNA13 (IntAct) [PMID 28877994]; GNAI2 (IntAct) [PMID 28877994]; GNAI3 (IntAct) [PMID 28877994]; GNAQ (IntAct) [PMID 28877994].
SEC23A interacts with GNAS (IntAct) [PMID 28877994]; GNB1 (IntAct) [PMID 28877994]; GNB2 (IntAct) [PMID 28877994]; GNPDA1 (IntAct) [PMID 28877994]; GPC1 (IntAct) [PMID 28877994]; GPC3 (IntAct) [PMID 28877994]; GPRC5A (IntAct) [PMID 28877994]; GPRC5C (IntAct) [PMID 28877994]; GSN (IntAct) [PMID 28877994]; GTF2I (IntAct) [PMID 28877994]; GTSE1 (IntAct/BioGRID) [PMID 26496610]; GULP1 (IntAct) [PMID 28877994]; H1-2 (IntAct) [PMID 28877994]; H1-5 (IntAct) [PMID 28877994]; H4C1 (BioGRID) [PMID 22863883]; H4C11 (BioGRID) [PMID 22863883]; H4C12 (BioGRID) [PMID 22863883]; H4C13 (BioGRID) [PMID 22863883]; H4C14 (BioGRID) [PMID 22863883]; H4C15 (BioGRID) [PMID 22863883]; H4C16 (BioGRID) [PMID 22863883]; H4C2 (BioGRID) [PMID 22863883]; H4C3 (BioGRID) [PMID 22863883]; H4C4 (BioGRID) [PMID 22863883]; H4C5 (BioGRID) [PMID 22863883].
SEC23A interacts with H4C6 (BioGRID) [PMID 22863883]; H4C8 (BioGRID) [PMID 22863883]; H4C9 (BioGRID) [PMID 22863883]; HADHA (IntAct) [PMID 28877994]; HADHB (IntAct) [PMID 28877994]; HCFC1 (IntAct) [PMID 28877994]; HDLBP (IntAct/BioGRID) [PMID 28877994, 36244648]; HELZ (IntAct) [PMID 28877994]; HGS (BioGRID) [PMID 26344197]; HIP1 (IntAct) [PMID 28877994]; HIRIP3 (BioGRID) [PMID 22863883]; HLA-A (IntAct) [PMID 28877994]; HLA-B (IntAct) [PMID 17353931]; HNF4A (BIND) [PMID 14988562]; HNRNPA0 (IntAct) [PMID 28877994]; HNRNPA1 (IntAct) [PMID 28877994]; HNRNPA2B1 (IntAct) [PMID 28877994]; HNRNPA3 (IntAct) [PMID 28877994]; HNRNPAB (IntAct) [PMID 28877994]; HNRNPC (IntAct) [PMID 28877994]; HNRNPD (IntAct) [PMID 28877994]; HNRNPDL (IntAct) [PMID 28877994]; HNRNPF (IntAct) [PMID 28877994]; HNRNPH3 (IntAct) [PMID 28877994]; HNRNPK (IntAct) [PMID 28877994].
SEC23A interacts with HNRNPL (IntAct) [PMID 28877994]; HNRNPM (IntAct) [PMID 28877994]; HOMEZ (BioGRID) [PMID 32296183]; HSD17B4 (IntAct) [PMID 28877994]; HSDL2 (IntAct) [PMID 28877994]; HSP90AA1 (IntAct) [PMID 28877994]; HSP90AB1 (IntAct) [PMID 28877994]; HSP90B1 (IntAct) [PMID 28877994]; HSPA1A (IntAct) [PMID 28877994]; HSPA1B (IntAct) [PMID 28877994]; HSPA4 (BioGRID) [PMID 22863883]; HSPA4L (BioGRID) [PMID 22863883]; HSPA5 (IntAct/HPRD) [PMID 16212417, 28877994]; HSPA8 (IntAct/BioGRID) [PMID 28877994, 32687490]; HSPA9 (IntAct) [PMID 28877994]; HSPBP1 (IntAct) [PMID 28877994]; HSPD1 (IntAct) [PMID 28877994]; HSPH1 (IntAct/BioGRID) [PMID 22863883, 28877994]; HULC (BioGRID) [PMID 32572027]; HYCC1 (IntAct) [PMID 28877994]; IARS1 (IntAct) [PMID 28877994]; IDH1 (IntAct) [PMID 28877994]; IFITM1 (BioGRID) [PMID 34709727]; IFITM3 (BioGRID) [PMID 34709727]; IFTAP (IntAct) [PMID 35016035].
SEC23A interacts with IGF1R (IntAct/BioGRID) [PMID 35384245]; IGF2BP1 (IntAct) [PMID 28877994]; IGF2BP2 (IntAct) [PMID 28877994]; IGF2BP3 (IntAct) [PMID 28877994]; ILF2 (IntAct) [PMID 28877994]; INPP5A (IntAct) [PMID 28877994]; INSIG2 (BioGRID) [PMID 32322062]; INSR (IntAct/BioGRID) [PMID 35384245]; IQGAP1 (IntAct) [PMID 28877994]; ITFG1 (BioGRID) [PMID 25437307]; ITM2B (IntAct) [PMID 28877994]; JUN (IntAct) [PMID 25609649]; JUP (IntAct) [PMID 28877994]; KAT6A (BioGRID) [PMID 36180891]; KCNJ2 (IntAct) [PMID 32541000]; KCTD3 (IntAct) [PMID 28877994]; KDELR1 (IntAct) [PMID 9472029]; KHDRBS1 (IntAct) [PMID 28877994]; KHSRP (IntAct) [PMID 28877994]; KIF23 (BioGRID) [PMID 31586073]; KIF5B (IntAct) [PMID 28877994]; KIN (IntAct) [PMID 28877994]; KLHL12 (BioGRID) [PMID 27716508, 35120648]; KPNA1 (IntAct) [PMID 28877994]; KPNA3 (IntAct) [PMID 28877994].
SEC23A interacts with KPNB1 (IntAct) [PMID 28877994]; KRT1 (HPRD) [PMID 16212417]; KRT9 (HPRD) [PMID 16212417]; LACTB (IntAct) [PMID 28877994]; LAD1 (IntAct) [PMID 28877994]; LARP1 (IntAct) [PMID 28877994]; LASP1 (IntAct) [PMID 28877994]; LDHA (IntAct) [PMID 28877994]; LDHB (IntAct) [PMID 28877994]; LGALS8 (IntAct) [PMID 28877994]; LGALS9 (BioGRID) [PMID 31995728]; LIMA1 (IntAct) [PMID 28877994]; LIMCH1 (IntAct) [PMID 28877994]; LMBR1L (BioGRID) [PMID 31073040]; LMNA (IntAct) [PMID 28877994]; LMNB1 (IntAct) [PMID 28877994]; LMO7 (IntAct) [PMID 28877994]; LRPAP1 (IntAct) [PMID 28877994]; LRPPRC (IntAct/BioGRID) [PMID 22939629, 28877994]; LRRC59 (IntAct) [PMID 28877994]; LSM11 (IntAct) [PMID 28877994]; LSM14A (IntAct) [PMID 28877994]; LUZP1 (IntAct) [PMID 28877994]; MAD1L1 (BioGRID) [PMID 35831314]; MALSU1 (IntAct) [PMID 28877994].
SEC23A interacts with MAP1LC3A (IntAct) [PMID 20562859]; MAP1LC3B (IntAct) [PMID 20562859]; MAP4 (IntAct) [PMID 28877994]; MAP7D2 (IntAct) [PMID 28877994]; MAPK1 (IntAct) [PMID 28877994]; MAPK14 (IntAct) [PMID 28877994]; MAPT (IntAct) [PMID 35063084]; MARCKS (IntAct) [PMID 28877994]; MARCKSL1 (IntAct) [PMID 28877994]; MATR3 (IntAct) [PMID 28877994]; MCM2 (BioGRID) [PMID 25963833]; MCM3 (IntAct) [PMID 28877994]; MCM5 (IntAct/HPRD) [PMID 16212417, 28877994]; MDH1 (IntAct) [PMID 28877994]; MDH2 (IntAct) [PMID 28877994]; MED4 (IntAct) [PMID 28877994]; MFF (IntAct/BioGRID) [PMID 32296183]; MFGE8 (IntAct) [PMID 28877994]; MIA2 (BioGRID) [PMID 21525241]; MIA3 (IntAct/BioGRID) [PMID 19269366, 28442536, 32296183]; MICALL1 (IntAct) [PMID 28877994]; MINAR1 (IntAct/BioGRID) [PMID 32296183]; MISP (IntAct) [PMID 28877994]; MOCOS (IntAct) [PMID 28877994]; MOV10 (IntAct) [PMID 28877994].
SEC23A interacts with MPRIP (IntAct) [PMID 28877994]; MSH2 (BioGRID) [PMID 22863883]; MSI2 (IntAct) [PMID 28877994]; MSN (BioGRID) [PMID 35271311]; MTUS1 (IntAct) [PMID 28877994]; MTUS2 (IntAct) [PMID 28877994]; MUSK (IntAct/BioGRID) [PMID 35384245]; MVP (IntAct) [PMID 28877994]; MYC (BioGRID) [PMID 29467282, 35013218]; MYCN (BioGRID) [PMID 35013218]; MYH9 (IntAct) [PMID 28877994]; MYL12B (IntAct) [PMID 28877994]; MYL6 (IntAct) [PMID 28877994]; MYO18A (IntAct) [PMID 28877994]; MYO1B (IntAct) [PMID 28877994]; MYO1D (IntAct) [PMID 28877994]; MYO6 (IntAct) [PMID 28877994]; MYOF (IntAct) [PMID 28877994]; NACA (IntAct) [PMID 28877994]; NAGK (IntAct) [PMID 28877994]; NAP1L1 (IntAct) [PMID 28877994]; NAPA (IntAct) [PMID 28877994]; NAPG (IntAct) [PMID 28877994]; NARS1 (BioGRID) [PMID 22863883]; NCBP1 (IntAct) [PMID 28877994].
SEC23A interacts with NCL (IntAct) [PMID 28877994]; NDE1 (IntAct) [PMID 28877994]; NDRG1 (IntAct/BioGRID/HPRD) [PMID 17220478]; NDUFS2 (IntAct) [PMID 28877994]; NECAP1 (IntAct) [PMID 28877994]; NEDD8 (IntAct/BioGRID) [PMID 21145461]; NHERF2 (IntAct) [PMID 28877994]; NPC1 (BioGRID) [PMID 33144569]; NPM1 (IntAct) [PMID 28877994]; NSF (IntAct) [PMID 28877994]; NTRK1 (IntAct/BioGRID) [PMID 25921289, 35384245]; NTRK3 (IntAct/BioGRID) [PMID 35384245]; NUDC (IntAct) [PMID 28877994]; NUF2 (BioGRID) [PMID 35831314]; NUFIP2 (IntAct) [PMID 28877994]; NUMB (IntAct) [PMID 28877994]; NWD1 (IntAct) [PMID 28877994]; OAS1 (IntAct) [PMID 28877994]; OAT (IntAct) [PMID 28877994]; OBSL1 (BioGRID) [PMID 24711643]; OCLN (IntAct) [PMID 28877994]; OCRL (IntAct) [PMID 28877994]; OGT (IntAct) [PMID 28877994]; OLA1 (IntAct) [PMID 28877994]; OSBP (BioGRID) [PMID 22863883].
SEC23A interacts with OSBPL8 (IntAct) [PMID 28877994]; P4HB (IntAct) [PMID 28877994]; PA2G4 (IntAct) [PMID 28877994]; PABPC1 (IntAct) [PMID 28877994]; PACSIN2 (IntAct) [PMID 28877994]; PAICS (IntAct) [PMID 28877994]; PALM (IntAct) [PMID 28877994]; PALM2AKAP2 (IntAct) [PMID 28877994]; PALM3 (IntAct) [PMID 28877994]; PALS1 (IntAct) [PMID 28877994]; PARP1 (BioGRID) [PMID 35013556]; PATL1 (IntAct) [PMID 28877994]; PAWR (IntAct) [PMID 28877994]; PBXIP1 (IntAct) [PMID 28877994]; PCBP1 (IntAct) [PMID 28877994]; PCBP2 (IntAct) [PMID 28877994]; PCM1 (BioGRID/HPRD) [PMID 14520415, 35384245]; PCNA (IntAct) [PMID 28877994]; PCYT1A (IntAct) [PMID 28877994]; PDCD6 (BioGRID) [PMID 27716508]; PDGFRA (IntAct/BioGRID) [PMID 35384245]; PDHA1 (IntAct) [PMID 28877994]; PDLIM1 (IntAct) [PMID 28877994]; PDLIM2 (IntAct) [PMID 28877994]; PEF1 (BioGRID) [PMID 27716508].
SEC23A interacts with PGD (IntAct) [PMID 28877994]; PGK1 (IntAct) [PMID 28877994]; PHB1 (BioGRID) [PMID 27025967]; PHB2 (IntAct) [PMID 28877994]; PHGDH (IntAct) [PMID 28877994]; PIAS2 (IntAct/BioGRID) [PMID 32296183]; PICALM (IntAct) [PMID 28877994]; PIH1D1 (BioGRID) [PMID 28515276]; PIK3C2A (IntAct/BioGRID) [PMID 28877994, 33961781]; PINK1 (BioGRID) [PMID 31300519]; PLBD1 (IntAct) [PMID 28877994]; PLCG1 (BioGRID) [PMID 35831314]; PLEKHA2 (BioGRID) [PMID 19786618]; PLEKHA4 (BioGRID) [PMID 31091453]; PLEKHA7 (IntAct) [PMID 28877994]; PLEKHG3 (IntAct) [PMID 28877994]; PLGRKT (BioGRID) [PMID 35271311]; PLIN3 (IntAct) [PMID 28877994]; PLOD2 (BioGRID) [PMID 22863883]; PLS1 (IntAct) [PMID 28877994]; PLS3 (IntAct) [PMID 28877994]; PNN (IntAct) [PMID 28877994]; POLDIP2 (IntAct) [PMID 28877994]; PON2 (IntAct) [PMID 28877994]; POTEE (IntAct) [PMID 28877994].
SEC23A interacts with PPA1 (IntAct) [PMID 28877994]; PPL (IntAct) [PMID 28877994]; PPME1 (IntAct) [PMID 28877994]; PPP1CA (IntAct) [PMID 28877994]; PPP1CB (IntAct) [PMID 28877994]; PPP1R12A (IntAct) [PMID 28877994]; PPP1R9B (IntAct) [PMID 28877994]; PPP2CB (IntAct) [PMID 28877994]; PPP2R1A (IntAct) [PMID 28877994]; PRKACA (IntAct) [PMID 28877994]; PRKAG1 (IntAct) [PMID 28877994]; PRKN (BioGRID) [PMID 35256949, 35509820]; PRMT1 (IntAct) [PMID 28877994]; PRMT3 (BioGRID) [PMID 22863883]; PRMT5 (IntAct) [PMID 28877994]; PROCR (IntAct) [PMID 28877994]; PRPSAP2 (IntAct) [PMID 28877994]; PRRC1 (BioGRID) [PMID 33961781, 35271311]; PRSS8 (IntAct) [PMID 28877994]; PSMA1 (BioGRID) [PMID 22939629]; PSMB2 (BioGRID) [PMID 22939629]; PSMC2 (BioGRID) [PMID 22939629]; PSMC5 (IntAct) [PMID 28877994]; PSMC6 (IntAct) [PMID 28877994]; PSMD11 (IntAct) [PMID 28877994].
SEC23A interacts with PSMD13 (IntAct) [PMID 28877994]; PSMD6 (IntAct) [PMID 28877994]; PSMD7 (IntAct) [PMID 28877994]; PSMG1 (BioGRID) [PMID 22863883]; PTBP1 (IntAct) [PMID 28877994]; PTPN1 (BioGRID) [PMID 32877691]; PURA (IntAct) [PMID 28877994]; QARS1 (IntAct) [PMID 28877994]; QPRT (IntAct) [PMID 28877994]; RAB7A (BioGRID) [PMID 34432599]; RAE1 (IntAct) [PMID 28877994]; RAF1 (IntAct/BioGRID) [PMID 36244648, 37045861]; RAI14 (IntAct) [PMID 28877994]; RALBP1 (IntAct) [PMID 28877994]; RALY (IntAct) [PMID 28877994]; RARS1 (IntAct) [PMID 28877994]; RBBP5 (IntAct) [PMID 28877994]; RBM4 (IntAct) [PMID 28877994]; RCN1 (IntAct/BioGRID) [PMID 22939629, 28877994]; RDX (IntAct) [PMID 28877994]; RECQL4 (BioGRID) [PMID 29229926]; REPS1 (IntAct) [PMID 28877994]; RET (IntAct/BioGRID) [PMID 35384245]; RFC4 (IntAct) [PMID 28877994]; RIGI (BioGRID) [PMID 32513696].
SEC23A interacts with RNF19B (IntAct/BioGRID) [PMID 32296183]; RNH1 (IntAct) [PMID 28877994]; RO60 (BioGRID) [PMID 22863883]; ROCK2 (BioGRID) [PMID 35831314]; ROR2 (IntAct/BioGRID) [PMID 35384245]; RP2 (IntAct) [PMID 28877994]; RPL4 (IntAct) [PMID 28877994]; RPL5 (IntAct) [PMID 28877994]; RPL6 (IntAct) [PMID 28877994]; RPLP0 (IntAct) [PMID 28877994]; RPN1 (IntAct) [PMID 28877994]; RPN2 (BioGRID) [PMID 36168628]; RPRD1B (IntAct) [PMID 28877994]; RPSA (IntAct/HPRD) [PMID 16212417, 28877994]; RRBP1 (IntAct) [PMID 28877994]; RSPRY1 (IntAct) [PMID 28877994]; RTF2 (IntAct) [PMID 28877994]; RYK (IntAct/BioGRID) [PMID 35384245]; S100A6 (BioGRID) [PMID 22939629]; SAFB (IntAct) [PMID 28877994]; SAMHD1 (BioGRID) [PMID 22863883]; SAR1A (BioGRID) [PMID 35844135]; SAR1B (BioGRID) [PMID 35844135]; SDC4 (IntAct) [PMID 28877994]; SDCBP2 (IntAct/BioGRID) [PMID 21988832].
SEC23A interacts with SEC13 (IntAct/BioGRID) [PMID 18692470, 22939629, 26344197, 28877994, 35271311]; SEC16A (IntAct/BioGRID) [PMID 26496610, 33961781]; SEC23B (IntAct/BioGRID) [PMID 26344197, 28877994, 32296183, 33961781]; SEC23IP (IntAct/BioGRID) [PMID 32296183, 33961781, 35831314]; SEC24A (BioGRID) [PMID 22939629, 26344197, 33961781, 35271311, 35831314]; SEC24B (IntAct/BioGRID/HPRD) [PMID 10075675, 22939629, 26344197, 33961781, 35271311, 35831314]; SEC24C (IntAct/BioGRID/HPRD) [PMID 10075675, 18692470, 22939629, 26344197, 28877994, 33961781 and 1 more]; SEC24D (IntAct/BioGRID) [PMID 18843296, 26344197, 32296183, 33961781, 35271311]; SEC31A (IntAct/BioGRID) [PMID 18692470, 26344197, 27716508]; SEC61B (HPRD) [PMID 16212417]; SEH1L (IntAct) [PMID 28877994]; SEMA7A (IntAct) [PMID 28877994]; SEPHS1 (IntAct) [PMID 28877994]; SEPTIN2 (IntAct) [PMID 28877994]; SEPTIN7 (IntAct) [PMID 28877994]; SERPINB1 (IntAct) [PMID 28877994]; SERPINH1 (IntAct/BioGRID) [PMID 22939629, 28877994]; SET (IntAct) [PMID 28877994]; SETD1A (IntAct) [PMID 28877994]; SF1 (IntAct/BioGRID) [PMID 28877994, 32296183]; SFPQ (IntAct) [PMID 28877994]; SGF29 (IntAct) [PMID 28877994]; SGTA (IntAct/BioGRID) [PMID 22939629, 28877994]; SH3GL1 (IntAct) [PMID 28877994]; SH3KBP1 (IntAct) [PMID 28877994].
SEC23A interacts with SHKBP1 (IntAct) [PMID 28877994]; SIPA1L3 (IntAct) [PMID 28877994]; SIRT7 (BioGRID) [PMID 22586326]; SLBP (IntAct) [PMID 28877994]; SLC25A46 (BioGRID) [PMID 32877691]; SLC2A1 (IntAct) [PMID 28877994]; SLC2A3 (IntAct) [PMID 28877994]; SLC3A2 (IntAct) [PMID 28877994]; SLC7A1 (IntAct/BioGRID) [PMID 32296183]; SLX4 (BioGRID) [PMID 37071664]; SMN1 (IntAct) [PMID 28877994]; SMN2 (IntAct) [PMID 28877994]; SMPDL3B (IntAct) [PMID 28877994]; SMTN (IntAct) [PMID 28877994]; SNRNP70 (IntAct) [PMID 28877994]; SNW1 (IntAct) [PMID 28877994]; SNX3 (BioGRID) [PMID 22939629]; SNX9 (IntAct) [PMID 28877994]; SORBS1 (IntAct) [PMID 28877994]; SORBS2 (IntAct) [PMID 28877994]; SORBS3 (IntAct) [PMID 28877994]; SORD (IntAct) [PMID 28877994]; SOX2 (BioGRID) [PMID 34732716]; SP100 (BioGRID) [PMID 22939629]; SP3 (BioGRID) [PMID 35831314].
SEC23A interacts with SPECC1 (IntAct) [PMID 28877994]; SPECC1L (IntAct) [PMID 28877994]; SPINT1 (IntAct) [PMID 28877994]; SPTAN1 (IntAct) [PMID 28877994]; SPTBN1 (IntAct) [PMID 28877994]; SQSTM1 (IntAct) [PMID 28877994]; SRC (IntAct) [PMID 28877994]; SRRM2 (IntAct) [PMID 28877994]; SRRT (IntAct) [PMID 28877994]; SS18L2 (IntAct) [PMID 35016035]; SSB (IntAct) [PMID 28877994]; SSR1 (IntAct) [PMID 28877994]; STARD10 (IntAct) [PMID 28877994]; STAU1 (BioGRID) [PMID 30948266]; STIP1 (BioGRID) [PMID 33239621]; STMN2 (BioGRID/HPRD) [PMID 17192411, 22939629]; STOML2 (IntAct) [PMID 28877994]; STON2 (IntAct) [PMID 28877994]; STRAP (IntAct) [PMID 28877994]; STRBP (BioGRID) [PMID 35831314]; STUB1 (IntAct/BioGRID) [PMID 22939629, 28877994]; STX3 (IntAct) [PMID 28877994]; STYK1 (IntAct/BioGRID) [PMID 35384245]; SUCLA2 (IntAct/BioGRID) [PMID 32296183]; SUGP1 (IntAct) [PMID 28877994].
SEC23A interacts with SUGT1 (IntAct) [PMID 28877994]; SUMO2 (BioGRID) [PMID 26344197]; SUMO3 (BioGRID) [PMID 26344197]; SUZ12 (IntAct) [PMID 35016035]; SYNCRIP (IntAct) [PMID 28877994]; SYNJ1 (IntAct) [PMID 28877994]; SYNPO (IntAct) [PMID 28877994]; TACC3 (BioGRID) [PMID 22939629]; TALDO1 (IntAct) [PMID 28877994]; TARDBP (IntAct) [PMID 28877994]; TBC1D2 (IntAct) [PMID 28877994]; TBC1D4 (IntAct) [PMID 28877994]; TBL1XR1 (IntAct) [PMID 28877994]; TBL2 (IntAct) [PMID 28877994]; TCEA1 (IntAct) [PMID 28877994]; TCOF1 (IntAct) [PMID 28877994]; TFG (IntAct) [PMID 28877994]; TFRC (IntAct) [PMID 28877994]; TGM2 (HPRD) [PMID 16212417]; TGOLN2 (IntAct/BioGRID) [PMID 29568061]; THADA (BioGRID) [PMID 22939629]; THG1L (IntAct) [PMID 28877994]; THOC6 (IntAct) [PMID 28877994]; TIMM50 (IntAct) [PMID 28877994]; TJP1 (IntAct) [PMID 28877994].
SEC23A interacts with TJP2 (IntAct) [PMID 28877994]; TJP3 (IntAct) [PMID 28877994]; TMED10 (IntAct) [PMID 9472029]; TMED2 (IntAct) [PMID 9472029]; TMED3 (IntAct) [PMID 9472029]; TMED7 (IntAct) [PMID 9472029]; TMED9 (IntAct) [PMID 9472029]; TMEM17 (IntAct/BioGRID) [PMID 26638075]; TMEM43 (IntAct) [PMID 28877994]; TMEM45B (IntAct/BioGRID) [PMID 32296183]; TMOD1 (IntAct) [PMID 28877994]; TMOD3 (IntAct) [PMID 28877994]; TMPO (IntAct) [PMID 28877994]; TMPRSS11B (BioGRID) [PMID 34709727]; TMPRSS2 (BioGRID) [PMID 34709727]; TNFSF14 (IntAct/BioGRID) [PMID 32296183]; TNIP2 (BioGRID) [PMID 27609421]; TNKS1BP1 (IntAct) [PMID 28877994]; TNRC6A (IntAct) [PMID 28877994]; TNRC6B (IntAct) [PMID 28877994]; TNRC6C (BioGRID) [PMID 29395067]; TOM1 (IntAct) [PMID 28877994]; TOMM40 (IntAct) [PMID 28877994]; TOP3B (BioGRID) [PMID 34709727]; TP53 (BioGRID) [PMID 32807901].
SEC23A interacts with TPM1 (IntAct/BioGRID) [PMID 22939629, 28877994]; TRIM25 (BioGRID) [PMID 29117863]; TRIM28 (IntAct/HPRD) [PMID 16212417, 28877994]; TRIM67 (BioGRID) [PMID 36215168]; TRIOBP (IntAct) [PMID 28877994]; TTC1 (BioGRID) [PMID 22863883, 22939629]; TTLL12 (BioGRID) [PMID 22939629]; TUBA1B (IntAct) [PMID 28877994]; TUFM (IntAct) [PMID 28877994]; TWF1 (IntAct) [PMID 28877994]; TWF2 (IntAct) [PMID 28877994]; UACA (IntAct) [PMID 28877994]; UBB (IntAct) [PMID 28877994]; UBE2B (BioGRID) [PMID 22939629]; UBE2V2 (BioGRID) [PMID 22939629]; UBQLN2 (BioGRID) [PMID 22939629, 33277362]; UBXN1 (IntAct) [PMID 28877994]; UBXN7 (BioGRID) [PMID 22939629]; UNC45A (IntAct/BioGRID) [PMID 28877994, 35831314]; USE1 (IntAct) [PMID 19369418]; USP11 (BioGRID) [PMID 22863883]; USP16 (BioGRID) [PMID 35831314]; USP5 (IntAct) [PMID 28877994]; USP7 (IntAct) [PMID 28877994]; USP9X (BioGRID) [PMID 22939629].
SEC23A interacts with VCL (IntAct) [PMID 28877994]; VCP (IntAct) [PMID 28877994]; VIL1 (IntAct) [PMID 28877994]; VIRMA (BioGRID) [PMID 29507755]; VPS26A (IntAct) [PMID 28877994]; VPS37B (IntAct) [PMID 28877994]; VTA1 (IntAct) [PMID 28877994]; WBP11 (IntAct/BioGRID) [PMID 32296183]; WDR1 (IntAct) [PMID 28877994]; WDR18 (IntAct) [PMID 28877994]; WDR5 (IntAct) [PMID 28877994]; WDR77 (IntAct) [PMID 28877994]; WDR82 (IntAct) [PMID 28877994]; WIPI2 (BioGRID) [PMID 30340022]; WWOX (BioGRID) [PMID 24550385]; XPO1 (BioGRID) [PMID 26673895]; XPO7 (BioGRID) [PMID 22863883]; XRCC1 (IntAct) [PMID 28877994]; XRCC5 (IntAct) [PMID 28877994]; XRCC6 (IntAct) [PMID 28877994]; XRN1 (IntAct) [PMID 28877994]; XRN2 (IntAct) [PMID 28877994]; YAP1 (IntAct) [PMID 28877994]; YBX1 (IntAct) [PMID 28877994]; YES1 (IntAct) [PMID 28877994].
SEC23A interacts with YIPF5 (BioGRID) [PMID 35271311]; YWHAE (IntAct) [PMID 28877994]; ZBED1 (IntAct) [PMID 28877994]; ZC2HC1A (BioGRID) [PMID 35831314]; ZCCHC3 (IntAct) [PMID 28877994]; ZDHHC5 (IntAct) [PMID 31402609]; ZNF703 (IntAct) [PMID 28877994]; ZRANB1 (BioGRID) [PMID 35944360].
SEC23A is in a complex with PREB (CORUM) [PMID 21836065]; SAR1B (CORUM) [PMID 21836065]; SCAP (CORUM) [PMID 21836065]; SEC23IP (CORUM) [PMID 21836065]; SEC24B (CORUM) [PMID 21836065]; SREBF1 (CORUM) [PMID 21836065].